ZNF250 (zinc finger protein 250)
Homo sapiens, ChEA3 tissue library, cervix

Content: genes co-expressed with the factor in samples of this tissue

Co-expressed genes (300):
POLN, HERC2P8, HERC2P5, COL28A1, ZNF726, GP2, PADI4, PTPN7, ZNF439, ZNF540, SNX29P2, RP11-153M7.3, MBD5, CELP, TAF8, CLCN3P1, CATSPER2, CA5A, GDF5-AS1, CPAMD8, DYNC2LI1, LRRC37A5P, OLA1P2, COL9A1, SEPTIN14,
PRORY, GFRAL, RP11-455G16.1, ZNF487, SNX18P12, CEP112, RP11-74M13.4, CLN8, EXD1, SUCLG2P4, ZNF101, UGT2A1, ZNF677, NIBAN3, BCAS4, HTN1, AC092933.4, ZNF829, CYCSP35, SLC36A2, AC138517.6, RP11-648O15.1, LGALS14, NOTO, ZIM3,
AC068044.1, RAB36, KNG1, MYH4, FAM197Y2, OR7E21P, MYH13, SUN3, ZIC4, SLC39A5, CH17-125A10.1, SNX18P14, MCHR2, CTD-2349B8.1, AC126365.1, SPTSSB, KRTAP5-4, RP11-417N10.5, TLR7, P2RX2, RAC1P4, HAVCR1, RBMXP2, CCDC60, AC004076.7,
HNRNPABP1, KRT8P24, GLYATL2, RP1-140J1.4, GPR4, KRT18P51, TUBA5P, ATP12A, RP11-262D11.2, LRRC43, GOLGA2P9, WDR93, RSPH3, ZNF432, BHMT, SLC30A8, HNRNPA1P43, WFDC11, GNRHR2, PPIAP13, RPH3A, TRIM61, RP11-457M11.6, OPA3, RASL10A,
NOXO1, SSTR2, KCNMB2, NBEAP1, UGT1A1, RPS11P6, ABCC13, ZNF8, SLC27A5, AIRIM, DMGDH, SRP72P2, LRRTM4, CCDC144NL, TEKT3, C4orf36, EPHA10, FAM180A, RP4-673D20.3, GFRA1, GUSBP5, DZANK1, IFT22, TBXA2R, CTB-134H23.3,
SKA2P1, RAMP3, AC098614.2, RP11-1016B18.1, RP11-805F19.4, RGS11, NRROS, RP11-229P13.2, ZSWIM7, NRL, ZFP2, LRCH3, GNGT1, UBAP1L, PPP1R14BP2, INSL3, ILKAP, CCDC150, LAMB4, DSCAM, RP11-542C16.2, MTFMT, RP11-231P20.6, PMCHL2, RELN,
FREM2, CCDC24, PLEKHM1P1, BDKRB1, GABPB2, PPM1D, PCP4, DCC, RPL12P42, AC074019.2, IQCN, COX18, MYL10, NOS2P3, TTLL10, BCAS3, GSTT4, ZNF274, FBXL18, FHIT, GCC2, PDE6A, PDE1B, EEF1A1P5, CYP2B6,
LLNLF-173C4.1, SULT2A1, TSLIG3C, C6orf141, SLC19A3, SAR1B, USP9Y, DNM1P46, CCDC28A-AS1, ORAI2, NLGN4Y, MITD1, LMX1B, AMD1P4, NPM1P27, GRAMD4P3, GSG1, TMEM86A, VSIG1, ILDR1, ATP1A4, CNKSR3, CLN3, SLFN12L, ZNF519,
RP11-756P10.3, TRUB2, FANCD2OS, RP11-302B13.1, ACSBG1, NSG1, AS3MT, RP11-553P9.1, CTC-429P9.4, SMIM22, CRCP, AC136289.1, NPAP1P2, KANK3, MYO18A, TFDP2, ATP9B, TRPV1, ASB3, DTWD2, AC027612.3, LRMDA, ZNF264, AKAP5, XXBAC-BCX105G6.12,
TMC1, ZNF552, TMEM80, ZNF70, ABHD1, AL354828.2, BEST3, ZNF674, KRT8P11, LRTOMT, KRT8P18, SHANK2, CFAP299, TRIM69, RP11-820K3.3, AC145141.1, GTPBP10, ZNF20, NEDD4, CCDC157, OTUD6A, SHH, TMEM67, TMEM41B, ARL5C,
L2HGDH, NUP42, DHODH, KCNA7, ZNF99, TSPAN19, ABCC9, C2, RP11-597D13.7, PPM1F, ZNF716, CHRNA3, DMC1, CFAP107, FSD1, CCL16, ZNF114, RP3-499B10.3, ZNF782, TMEM116, CALM2P2, CCDC125, ZNF875, FAM221A, AC009967.3,
KCNG4, CTB-50L17.14, KBTBD12, PARP15, HOXC5, CLUL1, BCAS1, DEPDC4, GREB1, RP11-58E21.1, RNF223, ARHGAP42P4, MRO, ZNF461, CNTNAP2, TBC1D27P, KCNJ16, METTL2B, LYRM4, AC008132.13, CTC-559E9.6, RP11-2I17.1, CRIPTO, POU5F1B, KANSL1L
